Organism: Bos taurus
Source: Gene Ontology annotations
Aspect: biological process
Evidence codes: IBA biological aspect of ancestor; IEA electronic annotation; ISS sequence or structural similarity

Genes annotated directly (8):
- SRSF6 (serine and arginine rich splicing factor 6): involved in, IEA; ISS
- DDX5 (DEAD-box helicase 5): involved in, IBA; IEA
- SFPQ (splicing factor proline and glutamine rich): involved in, IBA; IEA
- SCNM1 (sodium channel modifier 1): involved in, IEA; ISS
- RSRC1 (arginine and serine rich coiled-coil 1): involved in, IEA; IBA
- DHX9 (DExH-box helicase 9): involved in, IEA; ISS
- CDK13 (cyclin dependent kinase 13): involved in, ISS
- PQBP1 (polyglutamine binding protein 1): involved in, ISS; IBA

Genes annotated directly: involved in, IBA (5):
A0A3Q1M2Z2, CLASRP, HNRNPUL2, PUF60, SLIRP

Genes annotated directly: involved in, IEA (4):
- BCLAF3 (BCLAF1 and THRAP3 family member 3)
- STRAP (serine/threonine kinase receptor associated protein)
- DDX17 (DEAD-box helicase 17)
- HNRNPM (heterogeneous nuclear ribonucleoprotein M)

GO term: alternative mRNA splicing, via spliceosome
The process of generating multiple mRNA molecules from a given set of exons by differential use of exons from the primary transcript(s) to form multiple mature mRNAs that vary in their exon composition.
Identifier: GO:0000380
Synonyms: alternative nuclear mRNA splicing, via spliceosome
Parent terms: is a mRNA splicing, via spliceosome
